muscle cell of abdominal 3 dorsal oblique muscle 3
Drosophila melanogaster, FlyBase phenotype annotations (phenotypic class, or the anatomical structure affected)

Any muscle cell (FBbt:00005074) that is part of some abdominal 3 dorsal oblique muscle 3 (FBbt:00058557).

Identifier: FBbt:00000741
Synonyms: A3 DO3 cell
Parent terms: is a muscle cell of A1-7 dorsal oblique muscle 3; is a abdominal 3 dorsal oblique muscle cell; part of abdominal 3 dorsal oblique muscle 3

Genes whose perturbation gives this phenotype (2):
- rho (rhomboid): rho<5> PMID:2110920
- ab (abrupt): ab<clu3> PMID:7498790; ab<1D> PMID:7498790; ab<clu-1> PMID:7498790; 2 more
